Organism: Homo sapiens
Source: GenCC gene-disease validity submissions

Genes (1):
- PDE4D (phosphodiesterase 4D): moderate (autosomal dominant, Ambry Genetics); strong (autosomal dominant, Labcorp Genetics (formerly Invitae)) PMID:23033274 PMID:24203977; definitive (autosomal dominant, G2P) PMID:22464250 PMID:22464252; strong (autosomal dominant, PanelApp Australia) PMID:22464250 PMID:22464252

Disease: acrodysostosis 2 with or without hormone resistance
Identifier: MONDO:0013822
